Gene set: RIP-mediated NFkB activation via ZBP1
Species: Homo sapiens
Database: Harmonizome dataset Reactome Pathways 2024
Link: https://reactome.org/PathwayBrowser/#/R-HSA-1810476
Set type: pathway
Association: protein-pathway associations from curated pathways
Measurement: association by literature curation

Genes (17):
CHUK DHX9 IKBKB IKBKG MYD88 NFKB1 NFKB2 NFKBIA NFKBIB NKIRAS1 NKIRAS2 RELA RIPK1 RIPK3 TICAM1 TLR3 ZBP1
